Polr3c (polymerase (RNA) III (DNA directed) polypeptide C)
Mus musculus, RegNetwork

Targets (40):
- Adcy1 (adenylate cyclase 1)
- Adcy10 (adenylate cyclase 10)
- Adcy2 (adenylate cyclase 2)
- Adcy3 (adenylate cyclase 3)
- Adcy4 (adenylate cyclase 4)
- Adcy5 (adenylate cyclase 5)
- Adcy6 (adenylate cyclase 6)
- Adcy7 (adenylate cyclase 7)
- Adcy8 (adenylate cyclase 8)
- Adcy9 (adenylate cyclase 9)
- Ak3 (adenylate kinase 3)
- Ctps1 (cytidine 5'-triphosphate synthase 1)
- Ctps2 (cytidine 5'-triphosphate synthase 2)
- Entpd1 (ectonucleoside triphosphate diphosphohydrolase 1)
- Entpd2 (ectonucleoside triphosphate diphosphohydrolase 2)
- Entpd3 (ectonucleoside triphosphate diphosphohydrolase 3)
- Entpd8 (ectonucleoside triphosphate diphosphohydrolase 8)
- Gucy1a1 (guanylate cyclase 1, soluble, alpha 1)
- Gucy1a2 (guanylate cyclase 1, soluble, alpha 2)
- Gucy1b1 (guanylate cyclase 1, soluble, beta 1)
- Gucy1b2 (guanylate cyclase 1, soluble, beta 2)
- Gucy2c (guanylate cyclase 2c)
- Gucy2d (guanylate cyclase 2d)
- Gucy2e (guanylate cyclase 2e)
- Gucy2f (guanylate cyclase 2f)
- Itpa (inosine triphosphatase (nucleoside triphosphate pyrophosphatase))
- Nme1 (NME/NM23 nucleoside diphosphate kinase 1)
- Nme2 (NME/NM23 nucleoside diphosphate kinase 2)
- Nme3 (NME/NM23 nucleoside diphosphate kinase 3)
- Nme4 (NME/NM23 nucleoside diphosphate kinase 4)
- Nme5 (NME/NM23 family member 5)
- Nme6 (NME/NM23 nucleoside diphosphate kinase 6)
- Nme7 (NME/NM23 family member 7)
- Npr1 (natriuretic peptide receptor 1)
- Npr2 (natriuretic peptide receptor 2)
- Ntpcr (nucleoside-triphosphatase, cancer-related)
- Nudt2 (nudix hydrolase 2)
- Pklr (pyruvate kinase liver and red blood cell)
- Pkm (pyruvate kinase, muscle)
- Pnpt1 (polyribonucleotide nucleotidyltransferase 1)
